Organism: Caenorhabditis elegans
Source: Gene Ontology annotations
Aspect: biological process
Evidence codes: IMP mutant phenotype

Genes annotated directly (4):
- lgg-1 (Protein lgg-1): involved in, IMP (happens during cellular response to toxic substance) PMID:27875098
- lgg-3 (Ubiquitin-like protein atg-12): involved in, IMP (happens during cellular response to toxic substance) PMID:27875098
- atg-18 (Autophagy-related protein 18): involved in, IMP (happens during cellular response to toxic substance) PMID:27875098
- lgg-2 (Protein lgg;Protein lgg-2): involved in, IMP (happens during cellular response to toxic substance) PMID:27875098

GO term: xenophagy
The selective degradation of intracellular pathogen or some part of an intracellular pathogen (e.g. viral capsid) by macroautophagy.
Identifier: GO:0098792
Parent terms: is a macroautophagy; part of defense response to other organism
